Kinase: HIPK2 (homeodomain interacting protein kinase 2)
Organism: Homo sapiens
Source: KEA3, HIPPIE library
Content: binding partners from HIPPIE

Interacting proteins (72):
- SMAD3 (SMAD family member 3)
- DCAF7 (DDB1 and CUL4 associated factor 7)
- CREBBP (CREB binding lysine acetyltransferase)
- HNRNPL (heterogeneous nuclear ribonucleoprotein L)
- MYBL1 (MYB proto-oncogene like 1)
- PARP1 (poly(ADP-ribose) polymerase 1)
- AXIN1 (axin 1)
- CBX4 (chromobox 4)
- KAT2B (lysine acetyltransferase 2B)
- CUL1 (cullin 1)
- WSB1 (WD repeat and SOCS box containing 1)
- MYB (MYB proto-oncogene, transcription factor)
- SIAH1 (siah E3 ubiquitin protein ligase 1)
- CKAP4 (cytoskeleton associated protein 4)
- ACTBL2 (actin beta like 2)
- NKX3-1 (NK3 homeobox 1)
- HIPK2 (homeodomain interacting protein kinase 2)
- FBXO3 (F-box protein 3)
- FBXW7 (F-box and WD repeat domain containing 7)
- MECP2 (methyl-CpG binding protein 2)
- SMAD2 (SMAD family member 2)
- ABL1 (ABL proto-oncogene 1, non-receptor tyrosine kinase)
- MEF2C (myocyte enhancer factor 2C)
- NKX2-5 (NK2 homeobox 5)
- MAP3K1 (mitogen-activated protein kinase kinase kinase 1)
- SIAH2 (siah E3 ubiquitin protein ligase 2)
- MKNK1 (MAPK interacting serine/threonine kinase 1)
- XAF1 (XIAP associated factor 1)
- CXCL1 (C-X-C motif chemokine ligand 1)
- RUNX1 (RUNX family transcription factor 1)
- AATF (apoptosis antagonizing transcription factor)
- UBE2I (ubiquitin conjugating enzyme E2 I)
- RGMA (repulsive guidance molecule BMP co-receptor a)
- SUMO3 (small ubiquitin like modifier 3)
- RANBP9 (RAN binding protein 9)
- TP53 (tumor protein p53)
- PTCH1 (patched 1)
- LZTS2 (leucine zipper tumor suppressor 2)
- ZBTB4 (zinc finger and BTB domain containing 4)
- SKI (SKI proto-oncogene)
- NLK (nemo like kinase)
- SMAD1 (SMAD family member 1)
- CHMP4B (charged multivesicular body protein 4B)
- MDM4 (MDM4 regulator of p53)
- SUMO2 (small ubiquitin like modifier 2)
- DVL3 (dishevelled segment polarity protein 3)
- TP53INP1 (tumor protein p53 inducible nuclear protein 1)
- NKX2-1 (NK2 homeobox 1)
- DYRK1A (dual specificity tyrosine phosphorylation regulated kinase 1A)
- BTRC (beta-transducin repeat containing E3 ubiquitin protein ligase)
- MBP (myelin basic protein)
- TP73 (tumor protein p73)
- DAXX (death domain associated protein)
- MPHOSPH8 (M-phase phosphoprotein 8)
- SP100 (SP100 nuclear body protein)
- EP300 (EP300 lysine acetyltransferase)
- PML (PML nuclear body scaffold)
- LARP1 (La ribonucleoprotein 1, translational regulator)
- H2BC21 (H2B clustered histone 21)
- MYBL2 (MYB proto-oncogene like 2)
- MDM2 (MDM2 proto-oncogene)
- STUB1 (STIP1 homology and U-box containing protein 1)
- TRADD (TNFRSF1A associated via death domain)
- SENP2 (SUMO specific peptidase 2)
- MAP3K7 (mitogen-activated protein kinase kinase kinase 7)
- TLE1 (TLE family member 1, transcriptional corepressor)
- HMGA1 (high mobility group AT-hook 1)
- TRIM25 (tripartite motif containing 25)
- SUMO1 (small ubiquitin like modifier 1)
- SETX (senataxin)
- PAX6 (paired box 6)
- SENP1 (SUMO specific peptidase 1)
